Organism: Mus musculus
Source: MSigDB 2026.2.Mm, Mammalian Phenotype Ontology

Members (19):
- Wfikkn1 (WAP, FS, Ig, KU, and NTR-containing protein 1)
- Tmem182 (transmembrane protein 182)
- Dmd (dystrophin, muscular dystrophy)
- Wfikkn2 (WAP, follistatin/kazal, immunoglobulin, kunitz and netrin domain containing 2)
- Mtm1 (X-linked myotubular myopathy gene 1)
- H6pd (hexose-6-phosphate dehydrogenase (glucose 1-dehydrogenase))
- Fst (follistatin)
- Sspn (sarcospan)
- Trim63 (tripartite motif-containing 63)
- Trim55 (tripartite motif-containing 55)
- Inhba (inhibin beta-A)
- Mstn (myostatin)
- Igfbp3 (insulin-like growth factor binding protein 3)
- Kbtbd13 (kelch repeat and BTB (POZ) domain containing 13)
- Hif1an (hypoxia-inducible factor 1, alpha subunit inhibitor)
- Lmna (lamin A)
- Selenon (selenoprotein N)
- Stim1 (stromal interaction molecule 1)
- Cox7a2l (cytochrome c oxidase subunit 7A2 like)

Set: MP_ABNORMAL_QUADRICEPS_WEIGHT
anomaly in the weight of the group of four muscles (rectus femoris, vastus intermedius, vastus lateralis, and vastus medialis) which extend down the front of the thigh and are the major extensors of the knee joint
Exact source: MP:0020164
